Organism: Mus musculus
Source: Enrichr library MGI Mammalian Phenotype 2017
Set type: genes associated with a phenotype

Genes (11):
Bmpr2 Fktn Hspd1 Htt Kdm1a Lonp1 Nes Palb2 Secisbp2 Spint2 Supv3l1

Set: MP:0011105 embryonic lethality between implantation and placentation, incomplete penetrance
